Organism: Mus musculus
Source: Gene Ontology annotations
Aspect: molecular function
Evidence codes: IBA biological aspect of ancestor; IDA direct assay; IEA electronic annotation; IMP mutant phenotype; ISA sequence alignment; ISO sequence orthology; TAS traceable author statement

Genes annotated directly (6):
- Slc24a4: enables, ISA PMID:12379639
- Slc8a1: enables, IMP (occurs in heart) PMID:10967099; TAS PMID:15336980; TAS (part of regulation of cardiac muscle cell membrane potential) PMID:19683723; IEA; 2 more
- Slc8a2: enables, IMP PMID:12818181; IEA; IBA; ISO
- Slc8a3: enables, IMP PMID:14722618; IMP PMID:21593315; IEA; IBA; 1 more
- Slc8b1: enables, IDA PMID:14625281; IDA (part of regulation of cardiac muscle cell membrane potential) PMID:20018762; IMP PMID:28445457; IBA; 2 more
- Tmem65 (transmembrane protein 65): enables, IEA; ISO

Further genes annotated to more specific terms (4):
Slc24a1 Slc24a2 Slc24a3 Slc24a5

GO term: calcium:sodium antiporter activity
Enables the transfer of a solute or solutes from one side of a membrane to the other according to the reaction: Ca2+(in) + Na+(out) = Ca2+(out) + Na+(in).
Identifier: GO:0005432
Synonyms: sodium/calcium exchanger
Parent terms: is a sodium ion transmembrane transporter activity; is a calcium:monoatomic cation antiporter activity
Child terms with annotated genes: calcium, potassium:sodium antiporter activity (5); calcium:sodium antiporter activity involved in regulation of cardiac muscle cell membrane potential (1)
